Organism: Homo sapiens
Source: Harmonizome dataset CTD Gene-Chemical Interactions
Set type: chemical
Association: gene-chemical associations by manual literature curation
Measurement: association by literature curation

Genes (15):
- ABCA8 (ATP binding cassette subfamily A member 8)
- ABCC2 (ATP binding cassette subfamily C member 2)
- ABCG2 (ATP binding cassette subfamily G member 2 (JR blood group))
- SLC10A6 (solute carrier family 10 member 6)
- SLC17A3 (solute carrier family 17 member 3)
- SLC22A11 (solute carrier family 22 member 11)
- SLC22A20P (solute carrier family 22 member 20, pseudogene)
- SLC22A6 (solute carrier family 22 member 6)
- SLC22A7 (solute carrier family 22 member 7)
- SLC22A8 (solute carrier family 22 member 8)
- SLC22A9 (solute carrier family 22 member 9)
- SLCO1A2 (solute carrier organic anion transporter family member 1A2)
- SLCO1B1 (solute carrier organic anion transporter family member 1B1)
- SLCO2B1 (solute carrier organic anion transporter family member 2B1)
- STS (steroid sulfatase)

Gene set: estrone sulfate
Link: http://ctdbase.org/detail.go?type=chem&acc=C017296
